Organism: Homo sapiens
Source: Harmonizome dataset CTD Gene-Disease Associations
Set type: disease
Association: gene-disease associations by manual literature curation
Measurement: association by literature curation

Genes (402):
NQO2 CSF2 CSF3 GSTP1 TNF CAT CASP3 IL6 MPO ABCB1 CYP3A4 CYP2C9 ABCC2 ABCG2 BCL2 JUN IL1B TP53 FAS CDKN1A ERBB2 ABCC1 CYP1A1 SOD2 BAX
ABCC3 RELA GSTM1 CYP1A2 PARP1 TFAP2A BCL2L1 F3 VEGFA THBS1 GADD45A DDIT3 TNNI3 IFNG NR3C1 CDKN2A UGT1A1 CYP2C19 HMOX1 MBP CCL2 BUB3 CD44 NOS2 IL1A
SLC22A7 MYC AKT1 BTG3 CASP9 IL4 CFLAR CDK2 RB1 CCND1 CXCL8 BAK1 TOP2A MMP9 PTGS2 NRP1 CLU EGR1 FASLG BSCL2 BTG2 NFKBIA TAP1 CTNNB1 DUSP1
TYMP PRC1 MDM2 CYP2C8 HSPB1 IL10 CDK7 S100A9 MAPK3 NR1I2 TYMS EGFR ABCC5 PPP1R1B EPO CYP2D6 RRM2B GSR RRM2 CASP8 SERPINB2 PPARG EDNRB NFKB1 TGFB2
SGK1 MCL1 EDN1 ALAS2 CITED2 E2F1 ATP7A ALDH1A1 ID2 FOS HMGB1 SLC2A3 IGF1R ICAM1 HSPA1A POR CXCL10 PPP3CA TNFRSF10B DHFR CP ISG15 BID ABCC4 CCNB1
VCAM1 OSBPL10 GCLM LMNB1 RBM17 POLG ERBB4 ATF3 CYCS MAPK14 BBC3 PCNA CDC25A SERPINE1 TRIM2 ARL6IP5 TGFB1 NGF CCNG1 HSPA8 MAPK1 CYP3A5 PIGA RAMP1 CCNB2
IER5 CHEK2 NPY GPX3 STAT1 HSPA1B XDH TRAF2 UNG SLC16A6 NUPR1 XIAP WIPI1 MED13L BTG1 KLF4 CASP7 BIRC5 HBB CTSB MGMT CDK4 CCAR1 IL23A GAMT
DPYD TRIM28 KIF3A XRCC5 RPL6 BCAT1 AIFM1 TAGLN SLC31A2 ALB BIK CCNA2 CYP2B6 PARD3 CYP1B1 HMGN3 INA GATA5 IGFBP3 APP HSPD1 CASP2 GCLC BIRC3 FAM234B
HIF1A FCGR2B STAT3 TNFRSF1A S100A8 GSTT1 EPCAM REPS1 FAM171A1 ANXA4 APAF1 SOD1 NME1 GPX1 RAD50 HERPUD1 MAP3K1 FANCG FNBP1 CCN2 GADD45B RUNX3 EIF3A RIPK2 BIN1
IGFBP4 BIRC2 H2AX IGF1 ASNS HSPA2 G6PD E2F3 DKK1 STK39 DBF4 TXNIP ANXA1 CCND3 SAT1 INHBE VIM ACSL6 CDA PPARA FGF2 CYP2E1 AGT CDK5 MARCKS
SYT2 BRCA1 CDKN2C MSH2 NFE2L2 EMP3 SRGN HSD17B4 SPON1 NBN AMFR ACO2 BUB1B KMT2A ODC1 TPI1 IKBKB PHYH ARHGEF26 CXCR4 CCNG2 SLC22A5 TMSB4X ZFP36L2 ATP1A1
CHFR IFITM1 CDH1 S100A4 CHEK1 GSTA1 TUBA4A MELK PDE4B EFNB3 ACKR3 ZNF552 NQO1 COL1A1 FANCL REST SNAP29 MAGED1 METRN DEPP1 TMEM97 LMCD1 IL7 TUBB UGT1A8
MMP3 PTGS1 MCM2 MAPK9 EPRS1 EIF1AX NCOA3 SLC22A1 AURKA LPAR1 HMGA2 CAMK2B TSC2 GEM TNFSF9 ADD3 EPHX1 FMOD TFPI2 MVP PLAU SLC16A1 AXL ATP5ME PNMA2
CTH RFTN1 OAT ABCB11 RELN MAP2K3 MYBL2 APOD FDFT1 TNFRSF14 KDM4B MLLT3 THNSL2 IL1R1 S100A11 ECHS1 SLC3A2 ATF5 KLF6 SRI CTNND2 PAIP1 SPARC PRNP BDNF
LDLR DUSP3 ABCB6 FHL1 TDRD7 CDK1 SLC25A21 CALR BNIP3 LDHA PLA2G4A TNFSF11 CD40LG CASP6 PPP1R2 ACVR1C PRKCB TJP3 MMP1 KITLG DMD KPNA2 NPTXR SLC22A2 GSK3B
ABCA5 RGS10 MAD2L1 ANXA2 PTK2 CXCL1 GAPDH ID3 RGS4 GDF15 SULT1A1 BRD2 BAD NEXN HMMR VWF SOX4 PROC TLR4 TIMP1 SCD NUDT4 SLC12A1 MEX3B MYO6
COX6A1 NPPB

Set: Agranulocytosis
Link: http://ctdbase.org/detail.go?type=disease&acc=MESH:D000380
